Organism: Homo sapiens
Source: MSigDB 2026.2.Hs, GO biological process

Members (6):
PPT1, RAB7B, GRAMD4, PLD3, LILRA4, PTPRS

Gene set: GOBP_NEGATIVE_REGULATION_OF_TOLL_LIKE_RECEPTOR_9_SIGNALING_PATHWAY
negative regulation of toll-like receptor 9 signaling pathway
Exact source: GO:0034164
